# Retinal neovascularization

Organism: Homo sapiens
Source: Human Phenotype Ontology gene annotations

In ischemic retinal disease, neovascularization (NV) involves the sprouting of new vessels from pre-existent vessels. Ischemia invariably leads to the upregulation of Vascular Endothelial Growth Factor (VEGF) production. Most frequently the new vessels grow internal to the plane of the retina. However, intraretinal proliferation of new vessels can also occur.

Genes with this phenotype in their diseases (11):
- NDP (norrin cystine knot growth factor NDP): Familial exudative vitreoretinopathy (ORPHA:891, frequent); exudative vitreoretinopathy 2, X-linked (OMIM:305390, 1/4)
- TSPAN12 (tetraspanin 12): Familial exudative vitreoretinopathy (ORPHA:891, frequent)
- ZNF408 (zinc finger protein 408): Familial exudative vitreoretinopathy (ORPHA:891, frequent)
- CTNNB1 (catenin beta 1): Familial exudative vitreoretinopathy (ORPHA:891, frequent)
- NF1 (neurofibromin 1): 17q11 microdeletion syndrome (ORPHA:97685, occasional)
- LRRC32 (leucine rich repeat containing 32): cleft palate, proliferative retinopathy, and developmental delay (OMIM:619074, 3/3)
- IKBKG (inhibitor of nuclear factor kappa B kinase regulatory subunit gamma): Incontinentia pigmenti (ORPHA:464, occasional); incontinentia pigmenti (OMIM:308300)
- BEST1 (bestrophin 1): autosomal dominant vitreoretinochoroidopathy (OMIM:193220)
- LRP5 (LDL receptor related protein 5): Familial exudative vitreoretinopathy (ORPHA:891, frequent)
- TREX1 (three prime repair exonuclease 1): Retinal vasculopathy with cerebral leukoencephalopathy and systemic manifestations (ORPHA:247691, occasional)
- FZD4 (frizzled class receptor 4): Familial exudative vitreoretinopathy (ORPHA:891, frequent)

Genes in whose patients this phenotype was looked for and not seen (2):
- FZD4 : exudative vitreoretinopathy 1 (OMIM:133780, 0/2)
- LRP5 : exudative vitreoretinopathy 1 (OMIM:133780, 0/2)

Further genes annotated to more specific terms (2):
CAPN5 LRP6

Identifier: HP:0030666
Synonyms: Retinal vascular proliferation
Parent terms: is a Abnormal retinal vascular morphology
Child terms with annotated genes: Posterior retinal neovascularization (1); Peripheral retinal neovascularization (2)
